Organism: Homo sapiens
Source: Gene Ontology annotations
Aspect: molecular function
Evidence codes: EXP inferred from experiment; IDA direct assay; IEA electronic annotation; IMP mutant phenotype

Genes annotated directly (5):
- ABCA3 (ATP binding cassette subfamily A member 3): enables, IMP PMID:27177387; IMP PMID:31473345
- ATP10A (ATPase phospholipid transporting 10A (putative)): enables, IDA PMID:25947375; IDA PMID:29599178; IDA PMID:30530492
- ATP10B (ATPase phospholipid transporting 10B (putative)): enables, IDA PMID:32172343
- ATP8B1 (ATPase phospholipid transporting 8B1): enables, IDA PMID:25315773; IDA PMID:25947375
- ATP8B2 (ATPase phospholipid transporting 8B2): enables, IDA PMID:25315773; IEA

Complexes and other annotated entities (4):
- ATP10A (ATPase phospholipid transporting 10A (putative)): enables, IDA PMID:25947375; IDA PMID:29599178; IDA PMID:30530492
- ATP10B (ATPase phospholipid transporting 10B (putative)): enables, IDA PMID:32172343
- ATP8B1 (ATPase phospholipid transporting 8B1): enables, IDA PMID:25315773; IDA PMID:25947375
- ATP8B2 (ATPase phospholipid transporting 8B2): enables, IDA PMID:25315773; IEA

GO term: phosphatidylcholine flippase activity
Catalysis of the movement of phosphatidylcholine from the exoplasmic to the cytosolic leaflet of a membrane, using energy from the hydrolysis of ATP.
Identifier: GO:0140345
Synonyms: phosphatidylcholine flippase activity (exoplasmic to cytosolic leaflet)
Parent terms: is a phosphatidylcholine intramembrane carrier activity; is a glycerophospholipid flippase activity
